Organism: Homo sapiens
Source: Harmonizome dataset HMDB Metabolites of Enzymes
Set type: metabolite
Association: protein-metabolite associations by manual literature curation
Measurement: association by literature curation

Genes (34):
- APOA1 (apolipoprotein A1)
- APOA4 (apolipoprotein A4)
- APOA5 (apolipoprotein A5)
- APOB (apolipoprotein B)
- APOC3 (apolipoprotein C3)
- APOE (apolipoprotein E)
- CD36 (CD36 molecule (CD36 blood group))
- CEL (carboxyl ester lipase)
- CES1 (carboxylesterase 1)
- CETP (cholesteryl ester transfer protein)
- CPT1A (carnitine palmitoyltransferase 1A)
- CPT1B (carnitine palmitoyltransferase 1B)
- CPT2 (carnitine palmitoyltransferase 2)
- DGAT1 (diacylglycerol O-acyltransferase 1)
- DGAT2 (diacylglycerol O-acyltransferase 2)
- LIPA (lipase A, lysosomal acid type)
- LIPC (lipase C, hepatic type)
- LIPE (lipase E, hormone sensitive type)
- LIPF (lipase F, gastric type)
- LIPG (lipase G, endothelial type)
- LPL (lipoprotein lipase)
- MGLL (monoglyceride lipase)
- MOGAT1 (monoacylglycerol O-acyltransferase 1)
- MOGAT2 (monoacylglycerol O-acyltransferase 2)
- MOGAT3 (monoacylglycerol O-acyltransferase 3)
- MTTP (microsomal triglyceride transfer protein)
- P4HB (prolyl 4-hydroxylase subunit beta)
- PLB1 (phospholipase B1)
- PNLIP (pancreatic lipase)
- PNLIPRP1 (pancreatic lipase related protein 1)
- PNLIPRP2 (pancreatic lipase related protein 2 (gene/pseudogene))
- PNPLA3 (patatin like domain 3, 1-acylglycerol-3-phosphate O-acyltransferase)
- PNPLA4 (patatin like domain 4, phospholipase and triacylglycerol lipase)
- SLC27A1 (solute carrier family 27 member 1)

Gene set: TG(24:0/22:5(4Z,7Z,10Z,13Z,16Z)/22:2(13Z,16Z))
Link: http://www.hmdb.ca/metabolites/HMDB47547
